Organism: Homo sapiens
Source: MSigDB 2026.2.Hs, Human Phenotype Ontology

Members (8):
DPAGT1, COL13A1, ALG2, COLQ, ALG14, GMPPB, GFPT1, LAMB2

Gene list: HP_RESPONSE_TO_DRUGS_ACTING_ON_NEUROMUSCULAR_TRANSMISSION
Response to drugs acting on neuromuscular transmission. Specific drugs interfere selectively with the different cellular mechanisms involved in neuromuscular transmission (synthesis, storage, release, action and inactivation of transmitter). The response of a patient to a specific drug can therefore be useful information for the differential diagnosis. [HPO_CONTRIBUTOR:UK_rheller]
Exact source: HP:0030201
